microRNA set: Pigt
Species: Mus musculus
Database: miEAA, miRTarBase mature

microRNAs (4):
mmu-miR-29a-3p, mmu-miR-29b-3p, mmu-miR-29c-3p, mmu-miR-770-5p
